Curated Gene Ontology annotations of one organism
Evidence codes: ISS sequence or structural similarity

arsenate reductase (glutaredoxin) activity (molecular function, GO:0008794)
- arsC (Arsenate reductase): enables, ISS

Organism: Acidiphilium multivorum AIU301
